Organism: Homo sapiens
Source: Harmonizome dataset GeneRIF Biological Term Annotations
Set type: biological term
Association: gene-biological term associations from literature-supported statements describing functions of genes
Measurement: association by literature curation

Genes (1534):
ONECUT1, PKD1, AREG, MIR508, UNC5B, TBL2, PANX2, SFN, FBLN1, RASA1, CERS2, ETS1, PYHIN1, STIM2, SIX3, GALR1, MIR18B, LGALS9, CTCFL, P2RX7, LAT2, NAMPT, IL2, MIR100, NR2E3,
TNS2, S100A4, ESR2, ISOC2, THRB, SH3GL1, CNOT7, REL, LIMD1, MIR511, MMP14, CST5, TNFRSF10A, MIR20A, MIR181D, HDAC1, PAEP, NDRG4, SVIL, MIR302B, DCUN1D1, EIF2S1, PCDH10, MIR24-1, FCGR3A,
ECRG4, MIR509-3, ADARB1, RASL11A, SHH, CTNNB1, MIR7-1, MIR198, PKNOX1, PTEN, SFRP2, ENG, COPS2, ING1, SKI, VHL, PHLPP1, TCF3, CRK, SMARCA2, BEX1, CDK14, LATS2, SHPRH, FOXL2,
LCN2, MIR17, IRS1, KCNRG, SLC39A4, MIR362, PDS5B, DKK1, SFRP5, TNIP3, SSBP1, MUTYH, MDH1, TAL1, IL37, SIX1, KCNN3, PDX1, CXCR4, MIR129-1, SDHB, RNF144A, RNF111, AZGP1, DEUP1,
MEF2C, P3H2, GADD45G, SUV39H1, PAX4, STUB1, RARB, OPCML, ITGB3, EGLN3, BTG4, FAT4, GAS5, PRDX2, KLK6, HBP1, RHOB, SYVN1, FXN, KSR2, CHMP1A, MIR101-1, MIR212, EDN2, SLC4A1,
GNAS, CBFA2T3, AFF1, HTRA1, RBP1, MAPK1, CNTN4, LHX6, SAFB, ID1, RBM5, MIR107, EP300, IL7, JUN, CCNC, BRSK1, SIKE1, KIF14, TRIM62, KLF5, MZB1, KIF1B, AKT1, MIR29C,
FRZB, TCF7L2, BMPR1A, SYNPO2, PRSS21, CDKN2AIP, MBD2, DUSP6, OSCP1, TNFRSF10B, SEMA3F, SREBF1, MIR574, MIR218-2, MIR375, TRAF6, MIR146A, CCN6, MEG3, TRIM35, NFKB2, S100A9, EPHB2, ETS2, RASSF10,
HIF1AN, LILRB4, NKX3-1, MUC1, MXD1, UBE4B, CDKN2C, PARVG, ZFP36, HIF1A, HIVEP1, HTR2B, LIFR, MAP3K7, TLN1, BRF1, TIAM1, ARL11, CBX7, MIR9-3, MIPOL1, GLIS3, LEP, HTR1A, KDM6A,
INPP5D, IGFBP5, MAPK8, PALB2, STK10, SMARCA4, FOXE1, BCL2L2, COP1, IDO1, LIF, CCNDBP1, MIR483, AFP, MYB, AMOT, PCAT1, FLCN, IGF1R, MIA2, CYB561D2, IKBKE, SIRT1, CD33, TSC1,
AKAP12, MSRA, TMPRSS11A, MIR326, CACUL1, CKS1B, CRABP1, ZYX, SIAH1, LRIG1, SFRP1, SET, AIMP2, MIR210, TP53BP2, AXIN1, MIR7-2, NRP1, MAL, MIR203A, CRMP1, KSR1, CREB1, BMP4, MVP,
BHLHE41, CUX1, FOXO4, RASSF5, MIR409, NF2, CCND1, BMP2, CD82, RASL10A, SIRT6, RNF20, TSC2, VWA5A, RALGDS, SOX2, GGNBP2, KIT, PTPRJ, CUL2, MARVELD1, HIC1, ZBTB33, PDLIM4, MIR33A,
KLLN, UCHL1, AURKA, UVRAG, RGN, FZD4, MIR338, MIR1297, GJA1, GREM1, ANP32B, AHCYL1, DMTF1, NRSN2, PBRM1, SMPD2, MAP3K4, INPP4B, BRINP1, DLK1, NR4A3, PKN3, ACY1, ING4, BSG,
CADM1, MIR27A, IRX1, SOX1, NANOG, TGFB1, MME, FH, NDST4, ILK, KDM3B, PTPRK, RPS6KB1, KLF10, PPP2R5A, MIR584, E2F3, PINX1, TRIM16, FRMD6, MIR410, MIR495, MOAP1, USP7, L3MBTL4,
MINDY3, BEX2, LYN, MIR1-1, PDSS2, SEMA3B, BTBD10, FN1, MIR221, ZEB1, NKX2-1, LCK, FLOT1, GPS2, FOXP1, ESR1, CRNN, NCOA4, ALCAM, MIRLET7C, RASSF3, MIR1247, LGR5, RHOA, MIR494,
HTR1B, SASH1, ERBB4, ADAR, PSCA, NOL7, MIR181C, TCF4, GPR26, RCBTB1, MIR187, VPS53, FOXO3, DLEC1, EPB41L3, MIR224, IL13RA2, PAFAH1B1, CHFR, EHD3, LHX4, BRCA1, RBMXP1, LAMC2, PCLAF,
NCOA5, EHMT2, PKP2, EBF3, CADM2, CDK6, ATM, MVK, SPRY2, TLR4, RAD51C, NTRK3, MIR194-2, SIRT2, FOCAD, TARDBP, IGF2, MIR16-2, ACVR1C, KLC1, VIM, PROX1, KCTD11, SDHD, CNTN6,
PAX6, ZBTB16, VEGFC, CYP4F3, ABL1, IGFBP7, TP53BP1, CYP19A1, EFNA1, MTSS1, MEN1, EIF2AK2, TSPAN1, PFKFB3, PLK1, MIR222, PIAS4, MCPH1, MSH2, MIR34B, WNT5A, RELA, ASS1, NPM1, CCND2,
CSTF3, TUSC7, CABP1, NR5A1, PF4, PLK5, MIR145, BRCA2, WT1, CAVIN3, AHRR, FGF1, NR4A1, NUP98, SCRIB, ITGB1, MUC5AC, IFT88, SMYD4, MTUS1, LITAF, TPTE2, ADAM10, CCN4, PTP4A3,
RASD1, ITCH, RHOC, CCNJ, HTRA2, TMEFF1, IGFBP3, ADAM9, SLC39A1, ARMC5, HAVCR2, MIR181B1, CDH11, YAP1, NME1-NME2, PLA2R1, PTGER1, ATR, FOXA1, NFYA, NDN, THY1, CUL1, SAV1, MIR194-1,
RND3, AKT1S1, TCL1A, BIN1, IKBKB, ELANE, RAB25, DACT1, GPR68, IGFBP4, POU1F1, STAT5A, TJP1, EPHA7, RAD23B, ADAMTS9, PLAGL1, TOPORS, RBM4, ANP32A, NDRG2, AGO2, SPI1, KDM8, SDHAF2,
MIR218-1, GSN, SEL1L, TES, PHB1, NRG1, SLC67A1, MIR675, FOXC1, MIRLET7G, ZNF382, MIR20B, LGI1, MIR133A2, FOXN3, PANO1, SDC2, GTPBP4, MIR142, DEFB4A, CTNNA1, PRKAB1, REG4, RBBP8, VEZT,
LRRC3B, TSPYL2, HACD4, NR2F2, LMO4, PDGFB, CSMD1, CBY1, MIR636, ACHE, SEPTIN4, MDM4, KLK11, JAK2, ID4, THBD, PLK2, ALOX15, NOX1, MYCBP, FRS3, CTCF, SCUBE2, CMTM5, MTHFR,
E2F1, SEC14L2, MIR106A, CDKN1B, POU6F2, DNMT1, CIAPIN1, CTLA4, RTN4, MIRLET7E, CYBA, FHIT, DAB2, MT1F, DAXX, HTATIP2, CYP27B1, ZDHHC14, TLNRD1, STAG2, MIR28, WWC1, ADIPOQ, LOX, ABCB1,
NFKB1, NEO1, PTCSC3, PTPA, ITGAV, FRMD3, DMD, ACKR3, SENP1, LRP1B, CD274, DEFB103A, EHMT1, API5, CXXC5, WNT7A, ZNF668, AURKB, FBP1, EMILIN1, RPS6KA2, PACRG, MIR181A1, GORAB, BIRC5,
CCR5, CDC73, ARHGEF12, RNASET2, CRYAB, ERBB2, FBXL2, KRAS, MALT1, CENPS, BCL2A1, TUSC1, IDH1, BCR, BCORL1, HUWE1, ACACA, DICER1, CXCL8, PTGS2, CD276, EGR1, SOCS1, RASSF2, APRG1,
CA12, SRPX, KRIT1, STRADA, AIMP1, ARHGDIA, CD14, RASAL2, MIR96, MIR26B, NCR3, PLAAT3, MLH1, MIR31, RINT1, SPINT2, MIR181A2, TWIST2, LRRC4, MIR195, CDO1, UBE3A, PTH1R, ADI1, CBL,
SSBP2, BRMS1, CDON, NOG, IGFBP6, ZC3H10, CCL4, MIR29B1, IL6R, EID1, MIR99A, MTAP, ROCK2, MGMT, MIR10A, EEF1A1, SMG1, PARK7, FLNA, VGLL3, UBIAD1, CTDSPL, PECAM1, BCL2L14, TCEAL7,
CCDC80, VEGFA, MIR200A, TNF, DDX39A, INTS6, FLI1, BMI1, UNC5A, MIR182, TRAF1, NUPR1, MUC4, RB1, CNDP2, PEBP1, SKIL, CDH13, MIR520C, WNT1, SRC, HECA, MIR490, PRMT5, PROM1,
MIR378A, TP53INP1, ZNF224, VANGL2, ABCG2, NEURL1, ZNF175, MMP9, HOXB13, RRAD, MSMB, MIR149, SOX11, TSC22D1, FAM13A, DAPK1, CHL1, IGFBP1, ZBTB48, CDKN2A, MIR320A, MIR497, CYGB, TXNIP, MIR196B,
ALDH1A1, CTNNA2, RAP1GAP, CCAR1, PCBP2, LRIG3, HLTF, DRG1, CARM1, RAP1A, FAS, TRIT1, MIR29A, CREBBP, MIR7-3, FANCC, WNK2, CEACAM1, HTR4, DAB2IP, MAP1B, OSGIN1, HINT1, TGFBR3, IFNG,
MIR122, MIR183, ELAVL1, NDRG1, DNAJA3, NCOA3, ZFHX3, HSPA5, NME1, KLF6, DOK2, PIK3R2, IL1B, HEPACAM, PRAME, HOXA2, DELEC1, CLDN2, HNF1B, SAA1, ITGA5, NTRK1, IKZF2, SCYL1, SMAD4,
PIK3R1, CAMTA1, MAPK14, DKK4, ING5, NSD3, HNF4A, DNAJC11, SMAD7, DNAJB1, ZNF366, SHQ1, NMU, RBL2, TNFSF15, TBX5, G0S2, TMEM127, DOT1L, SIK3, FOXA2, CASP8, GABARAPL2, WNT11, TBP,
DSC3, NRBP1, MIRLET7A1, DNMT3A, PRKCB, CNOT3, STAT3, APBB1, TBX3, BLID, CHD1, TFAP2A, S100A11, STK4, DNAJB4, DACH1, RBBP5, ZDHHC2, RBM14, MST1, NR0B2, TGFBI, VTRNA2-1, SERPINB2, MIR127,
RNF180, CTNND1, IRF3, PGR, EIF4G2, SOCS3, DPP4, SOCS2, PTHLH, CCNA2, BLCAP, PTPN6, WASL, CD44, TPM1, BAX, CASP5, PRKAR1A, RASL10B, IFI16, DDX17, FAT1, MIR206, UNC93A, ERBB3,
CADM3, CD59, MET, UNC5C, RCHY1, MIR486-1, ERCC6, S100B, IGSF8, SMARCB1, BNIP3, MIR148B, ZEB2, CUL5, TLR9, ARRB2, GPC3, RASSF6, HOXB5, XAF1, SLC5A8, APAF1, SUZ12, MIR34A, KDM5B,
PCGF2, FASTK, TDRG1, PICK1, MIR517A, RECK, RPS6KA6, GNMT, NPAS2, HES1, GADD45A, EDA2R, PRKN, AQP3, RET, TP63, CDX2, LETMD1, EYA4, ALK, MYCN, PPP2R5C, CYLD, MIR152, MIR155,
NEDD8, CDH17, PTPRD, RUNX1, GTF2E1, PPM1H, PLCE1, CXXC4, KPNB1, DOK1, EZH2, MYC, MIR9-2, DHRS2, BARD1, GSTP1, PLCG2, GSK3B, LATS1, PDGFRL, FOXP3, KNL1, MT1M, PHF6, SMCHD1,
GJB2, UHRF1, TSPAN13, KMT2A, THSD1, EXT1, PIK3CA, TARBP2, BRAF, SPDEF, GPC5, NEDD4, RNF43, TAGLN, EID2, MIR141, MIRLET7B, ZAP70, MDM2, SPRR2A, BCAR1, SH3GLB1, MIR888, MIR214, CDKN2B,
TIMP3, WAS, PCDHGC3, PCDH9, ARG1, MIR23A, AKR1B10, RALA, FRK, CHST10, GPRC5A, CDH4, EPHB3, SERPINB5, IGF1, DUSP26, DLC1, TGM3, ARF1, MIR451A, RASAL1, GAS1, SYT13, SLC8A2, HACE1,
MIR18A, CST6, MIR205, TKFC, MAP2K2, MIR26A1, ERBIN, GADD45GIP1, ERAP1, CACNA2D3, PHC3, FSCN1, COPS5, GKN1, CIITA, EEF1E1, FBXO32, NFKBIA, HOXA9, TMEFF2, CFTR, GLIPR1, PITX1, ADPRH, SYNM,
ERAP2, BIK, PTPN2, UNC5D, PRDM1, IL17A, TSPYL5, PDCD4, HDAC11, SIK2, NFS1, EGF, GADD45B, CAV1, MAT2A, CCL3, LAMB3, PABPN1, MX1, FOS, ZMYND10, BMPR1B, AR, CPSF3, RIGI,
ZHX2, LIMK1, NEDD9, NLRP3, FOXM1, MIR708, CA9, FBXO25, MIR520B, SUMO1, SALL2, CNTNAP2, XRCC5, DMAP1, SYK, FGL1, EMP1, DAPK3, EGLN1, INHBA, SIRT3, KLF4, SF3B4, PRICKLE1, SNAI2,
PDCD1, WEE1, ARID1A, WWOX, EGFR, RACK1, NECTIN3, INCA1, BANP, PHLDA3, LIMA1, BECN1, UBE2QL1, GMPR, DLEU2, IRF1, WDR11, HSP90B1, DDX3X, ALPL, PMEPA1, SPP1, ENO1, MIR21, MED1,
NRF1, PHOX2A, PGRMC2, CCL5, MST1R, DENND2D, ZBTB17, EDN3, SPINK7, SMARCE1, MIR620, LLGL1, MIR941-1, F3, RAF1, RUNX3, DKK3, MIR193B, CLOCK, MXI1, IGFBPL1, MIB2, PROC, DDX5, NOS2,
CDK5RAP3, WASF3, MIR27B, VTCN1, CSNK2A1, DIRAS3, TRAF4, CD300A, CTNNA3, AMH, CXCL14, PPARA, SLC25A5, EXT2, PLCD1, PCDH17, USP11, WIF1, MIR663A, CDKN1A, MIR215, MIR135A2, NAA10, SMAD3, MIR132,
MIR126, SMYD2, CD58, G3BP1, HIPK2, TUSC2, PLK4, TGFBR1, PPP1R1B, JUP, STK3, MIR1-2, AKT2, ZFYVE26, MAP4K1, IGF2R, DCX, ITGA7, CLDN23, ISG15, IFNB1, PLPP5, CLSPN, MIR22, TAGLN2,
KISS1, MYO18B, SATB1, SPTBN1, POU2F3, DIDO1, FBXW7, ENPEP, DLG1, TUSC3, GNAO1, MTOR, MIR487B, TLR2, YEATS4, BCL2, MIR34C, ZFP82, MIR30C1, ARHGAP29, FOXO1, ST7, HOPX, DCC, SETD2,
CD247, MIR15B, LSAMP, PHLDA2, PTPN1, NHERF1, BCL11B, CLCA2, DCUN1D3, EPHB4, TRIB2, SPOP, MPP3, BCL2L10, AJAP1, PLAU, ZBTB18, MIR493, STK11, ERRFI1, DUSP1, TP73, ATF3, KLK10, SPARCL1,
MIR19A, ISCA1, PFN1, MIR140, CCN5, KANK1, PLEKHO1, MAP2K1, MIR199A1, PML, CXCL12, BLMH, IER3, MAP2K4, RNF40, KL, MIR133A1, CEBPD, IL2RA, PEG3, NOTCH2, IKZF3, EPB41, PPP2R2B, NEWENTRY,
MCC, PTPRC, YY1, SOX7, TNFRSF18, CDK2AP1, TNFSF10, TIMM17A, SP1, SOCS6, STAT1, RYR3, CFL1, MFN2, ESRP1, TMEM158, PIAS1, MIR502, MIR150, BCL6B, ACE, HLA-B, ZBTB7A, SPARC, CDK1,
JDP2, CIP2A, CCBE1, RARA, IL24, NTN1, TCHP, ITGB6, HTRA3, CCN2, MIR185, PTK6, SH2B3, DHX9, HPGD, TRPM3, FLT3, CDK5, VCAM1, HOTS, CCDC136, CEBPA, KAT5, PTPN11, MIR370,
KRT19, GSDME, PCDH8, WWP2, ARID3A, MIR23B, CAPG, PRL, CHEK1, SCGB3A1, FAF1, MIR138-1, NOTCH1, MIR129-2, G3BP2, EDN1, DEK, RHOBTB2, GPX7, TRIM8, PPM1L, MIR190A, AKAP13, MIR519A1, CHEK2,
MIR143, SSTR1, PTCHD4, MITF, ERG, MIR340, MAP3K1, DAPK2, ELOA, DIRAS1, RASSF1, VDR, S100A14, PKP4, RNASEL, PTPN23, CCNG1, SLC38A3, UBE2I, PRODH, PERP, GKN2, PTPN12, MT1G, NPRL2,
NR2C2, HNRNPA2B1, NIT2, CIC, PIK3C3, CHD4, SAFB2, PTCH1, MIR125B2, TOB1, PPM1D, ANXA1, MEGF9, PPP2R2C, BLM, ROR2, MIR135A1, MAD1L1, CADM4, DEFB1, NACC1, LILRB1, S100A8, DNMT3B, PLXNC1,
CBX4, NF1, PRKCD, PRKACA, MED29, GRP, CDK4, RAN, HRAS, MIR124-1, PIM1, HDAC9, CFLAR, MT1E, DUSP4, AMER1, CRIPTO, MIR424, MIR1226, SMO, PAWR, ARID2, THAP11, CLU, SELENBP1,
NIT1, RAB7A, TRRAP, MIR335, SOD2, HCAR2, NOX4, MIR204, MIR192, MSI1, LAMTOR5, MIR9-1, MIR134, BRD2, IL10, PTPRO, DMBT1, ATXN3, CLN6, MIR137, HOXD10, HSPB7, TFPI2, PPP2R1B, AIF1,
SMAD2, BRD7, CCN1, EFNA5, PHLDA1, TBK1, CRADD, IL2RG, DLEU1, TRIM3, HLA-A, ROCK1, OGT, BMAL1, EI24, EPAS1, MMP2, GLI1, JADE1, APC, ARL6IP5, ST6GALNAC2, SUFU, SLIT2, MMP7,
CYB5R2, YWHAB, PRKAA2, TCF21, IFNA1, PAIP1, CCNE1, BMP10, HDAC7, LZTS1, CHEK2P2, TP53I11, DAG1, ACTA2, GABARAP, FST, EHF, IRF5, AIP, CDH1, INHA, RPL5, NGFR, RPRM, ING3,
CHD5, PPFIA1, BTG3, CSF3, CREM, QKI, SOX4, MIR15A, YPEL3, SERPINF1, BAP1, IQGAP2, MYO1A, TACC3, MIR223, MAML1, MIR16-1, GPX3, UPP1, AKR1B1, PRDM2, IL6, NFE2L2, RASSF8, CKAP4,
PLCG1, OTX2, BCL3, STARD13, MFSD2A, SALL4, SPN, MIR25, MIR383, CDK2, BTRC, S100A2, NKX2-8, RARG, PAX5, APP, ZIC1, PSMC3, MIR874, H19, ADAM12, MIR125A, MIR217, EPHA1, TP53,
MIR503, PTMA, CD47, JUND, CTAG2, MIR30A, PHB2, ANXA7, PEA15, SIK1, TNFAIP3, GBP1, PTPRT, LTF, SUSD6, BTG2, PHACTR4, CDKN1C, CHUK, MAPK3, NOP53, TTF1, LXN, TRIM31, SDCBP,
ADAMTS18, RAD51, MIR184, NUCLEOLIN, RBBP7, TNK2, OSR1, IRF8, SFRP4

Gene list: suppressor
